toll-like receptor 8 signaling pathway
Rattus norvegicus, Gene Ontology annotations

The series of molecular signals initiated by a ligand binding to the endolysosomal toll-like receptor 8.

Identifier: GO:0034158
Synonyms: TLR8 signaling pathway; toll-like receptor 8 signalling pathway
Parent terms: is a endolysosomal toll-like receptor signaling pathway
Aspect: biological process
Evidence codes: IEA electronic annotation; ISO sequence orthology; ISS sequence or structural similarity

Genes annotated directly (3):
- Tlr7 (toll-like receptor 7): involved in, IEA; ISO
- Myd88 (MYD88, innate immune signal transduction adaptor): involved in, ISS; IEA; ISO
- Tlr8 (toll-like receptor 8): involved in, ISO
